abnormality of the larynx
Homo sapiens, Harmonizome dataset HPO Gene-Disease Associations

An abnormality of the larynx. (Human Phenotype Ontology, HP_0001600)

Link: http://compbio.charite.de/hpoweb/showterm?id=HP:0001600
Set type: phenotype
Association: gene-phenotype associations by mapping disease genes to disease phenotypes
Measurement: association by data aggregation

Genes (79):
PCNT, PORCN, NFIX, EDN1, KIF22, DCTN1, PLG, VPS13B, GLI3, MYCN, UBE3B, SF3B4, PMP22, POR, KIF7, SDHAF2, SEMA3E, HDAC4, CHD7, ADAMTSL2, SNIP1, FOXE1, SLC5A7, FLNA, SDHC,
RAI1, TCTN3, NEK1, EIF4A3, MFN2, RARB, SOX9, PRRX1, SCARF2, STRA6, ASAH1, MEIS2, FREM2, PTH1R, FRAS1, MATR3, PRX, FERMT1, MGP, SETBP1, SMAD4, HYLS1, WNT3, LBR, KRT17,
KRT6B, LTBP4, DHCR7, MKS1, FGFR2, TBX3, RHBDF2, MLH1, WRN, SLC52A3, MSH2, KRT16, AMER1, CREBBP, LRP4, FLNB, SERPING1, GRIP1, SDHD, GDAP1, HOXD13, TRPV4, FBN1, KAT6B, KRT6A,
SLC26A2, MSH6, AHDC1, HSPG2
